Organism: Homo sapiens
Source: Harmonizome dataset TargetScan Predicted Nonconserved microRNA Targets
Set type: microRNA
Association: target gene-microRNA associations predicted using nonconserved miRNA seed sequences
Measurement: association by computational motif search

Genes (724):
ASPA UGT1A7 UGT1A6 RFPL1 SRR UGT1A5 UGT1A4 SLC66A3 MS4A6A C3orf62 GABRA6 UGT1A9 UGT1A10 NT5E PEPD A1CF GCM2 YAE1 CCDC125 PELO RBM11 ZC3H8 PRLR MME ZNF841
FDFT1 UGT1A3 BCHE SLCO3A1 UGT1A1 MAU2 UGT1A8 TRAPPC3L SLC10A2 PRKAG2 FGG MRPL43 FAAH2 SBSPON ZBTB41 IFT80 ARFGEF3 RAB3GAP2 RFPL3 SMYD2 MTO1 RFPL2 MS4A6E RRAGB CYP4A11
EIF5A2 KIFBP FZD6 ATG2B KRT27 DCAF7 ALG6 AUNIP ACP2 DSC2 IGSF11 NR3C1 MAGEB3 SYNJ1 MBNL1 ADAM30 MAB21L1 LOC100506688 ARSJ PAPPA2 TMPRSS11BNL HINT3 TLR5 ZNF70 HMGN1
ALDH1A1 ADAT1 PABIR2 EEIG2 GPR146 SLC15A1 CLCN4 NAALAD2 RIPOR2 DRC9 CPSF4 ANKRD6 TPCN1 PRPF39 C18orf54 OTUD1 TACC3 TMEM252 DCAF17 MIMS2 EDNRB CDH19 LMO4 SYNM AK1
OR9Q1 FAM180B ARFGEF1 ECM2 THRAP3 SLC13A2 ZNF184 CD163 ACO1 EML4 SRSF4 ZNF709 CCDC68 SLC6A17 TNFSF11 CEPT1 LNX2 PLAUR PIGM CSE1L ZNF324B DNAJB9 ADAM22 MPC2 EIF2AK2
TSFM TTC21B CYP2C9 KIF5B BRMS1L WNT16 ARPC5L TTLL5 ABCA9 HSPA12B TMEM215 DPY19L3 ZNF398 HOXA7 ING5 ARID5B NCKAP5 H3-5 PHF6 CAVIN4 RNPC3 CCDC91 TBXA2R ATG4C PCDHB16
POMGNT2 ULBP2 SKA1 ASTN2 TMEM230 NFYC ASIC5 CSTF2T LSM2 RABL2A CAP1 KLHL31 ZNF71 AQR GOLPH3L BHMT TIMELESS GOPC HDAC9 MTFR2 PARP9 COL21A1 TSC22D2 CENPP CYB5A
ARSG SIAH1 CCNG2 KDM2B CAPZA1 FUBP1 MS4A1 NDUFC2 ALKAL1 LIN52 PLIN1 HSD17B12 SLC16A10 ABCA10 GABRA1 TMEM156 SUPT7L PLCB4 SGO1 INVS COL26A1 DNAAF2 IL12B RTP4 SLC7A6OS
STEAP4 FAM221A ETFA TMSB15A HIGD1A DPPA4 DCAF16 NXT1 INTS6 ZNF169 RABL2B BIRC3 DNAJA3 HSPE1 GLO1 RSPH10B GCH1 SCFD1 GABARAPL2 PSME3 NAB1 SERPINB5 CP RNLS ZNF750
ZSCAN18 POLR3F PCNP LRP11 LTBP3 TIAL1 RAB4A CADPS2 MAP4 FIBIN RFLNB DNAL1 KL PSG1 AHNAK2 ZNRF2 STARD3NL PNMA2 ATXN7L1 MTX2 PHF20L1 PMM2 TSPAN2 SRFBP1 USP15
RSPH10B2 CYBB SHE USP36 HLA-DOB TMPRSS3 CYTH1 HIPK3 DEFA6 EPS8 ZNF251 HSDL1 CYP2J2 MBTPS2 ZNF197 METTL4 ZNF552 ACAD8 MPHOSPH8 ZNF407 ALG10 AP5M1 NFKBIL1 MEPCE PLOD2
CHAMP1 ELMO1 ZNF587B HDAC1 CDC20B ERICH3 CCDC62 MYLIP EDIL3 MAP7D2 KCNJ1 RELCH GJB3 DOLPP1 MST1 MED13L FBXO40 RTCB CHRNA3 RS1 TRANK1 CACNA2D4 LAMP3 IPO11 MRE11
MACROD2 MAL2 RAB33B CD6 RNF11 STXBP3 NALF2 TBC1D3C ZSCAN26 TBC1D3B KISS1R BCR CLDN12 SFTPA1 TBC1D3F SLC7A14 KMT2C DOCK4 ELL SLC35G1 GYPA COL4A6 CACNA1G TMEM200A B3GALT4
FHIP1A MMD2 PHYHIPL CWC15 OCLN PRELID3B HEPHL1 C1S ZNF814 RAD50 FOXN2 PLBD2 LOC643802 CNTLN PSRC1 UBE2G1 PASD1 BAIAP2 MAGEH1 TMEM161B ZNF385C ZNF566 OBSL1 KIF3A ARNT2
CNGB3 RIPK1 PCDH19 KRT13 UBL3 DLGAP1 SLC35E2A ASH1L PRIM2 CHMP5 ANXA2R FMO5 WNK3 UNC79 LAPTM4A PPP6C AHR DESI1 COL22A1 DCP1A MAGEA2 MAGEA5P ATP4B GDPD1 RAPGEF6
RALGAPA2 OPN3 ACTN2 DDX41 MAGEA12 PTPN7 LOC100533997 RPF1 UHMK1 THAP5 TMSB15B CHST10 MAGEA4 RAD51B FABP7 DCP1B ZBTB18 SIL1 MSI2 WEE2 ME1 HTR1E HSD17B4 MAGEA2B AP5Z1
NHERF1 FAM13A VWA3B GBP5 GCNT7 TOR1AIP1 SPATS2 KCNK6 OTUD3 SDE2 DBF4 PLEKHG1 KHDRBS1 FBXL3 MAGEA8 DFFB NUDT10 FBXO34 LINC02902 ELF4 SDR16C5 ZNF440 GAK RO60 IFNAR1
LSM14B ATPAF1 OSTC MAGEA6 SLC16A3 PGAP4 ABHD6 MAGEA3 AGMO MAGI3 MMD ZXDA CHCHD4 MICU3 PRRC2B TRMT10A B3GALNT2 GALNT3 RB1 CLMN FLT1 KCNQ5 DEFB129 PRRG4 GK
EDRF1 BCLAF3 ZSCAN16 ELF5 KLHL13 ASB7 FNBP1L TFDP1 TWSG1 NDUFAF7 MFN1 UBTF CDC25B SEMA6C VSTM1 SLC11A1 COL6A3 ZNF706 HM13 GOLGB1 ADAR PASK SAMD12 CPXM2 NAA11
ENAM DMKN ROCK2 BCL2L2-PABPN1 STPG4 RIF1 CCDC88C SNCA GJA9 GPR12 ETNK1 PHF13 GPRIN3 APRG1 METTL25B RAB3B SLC30A6 PHIP YPEL4 TBC1D3 UTP25 LRTM1 SH3RF1 NUMB SAXO6
SLC5A6 DCAF1 ZBTB33 RHOB PABPN1 UQCC6 TBC1D3H CENPM TRIM25 CAND2 CLEC16A NFAT5 RAVER1 DEUP1 RIOX2 SUMF2 MACO1 NAV3 GULP1 WDR73 NUFIP1 LHFPL5 CCDC112 CR1 SLC4A7
THBD MKRN1 MB21D2 NMUR1 CCDC71L PDK1 DDX43 VPS13B FLOT2 PHF2 ATP6AP1 ZNF562 CCDC80 NEDD1 SETD3 POLR2F ADGRG6 UGGT1 IL20RA OR52L1 ZNF182 SIGLEC10 MSH5 NXF2B SPSB4
THBS1 LYN OLIG1 ZNF705D ZKSCAN7 RNF128 FEZF2 ZNF350 PPFIA2 RBFA ZNF461 TJAP1 NXF2 LIN54 MS4A15 MUC22 DCAF10 NETO1 POLR1F AGTR2 ALK SUSD2 SLC12A2 SSX7 CIBAR2
SLC38A1 RMDN1 ZCCHC17 SMC2 SYT10 MYH7B TAF12 TLCD4 IFT70B TSPYL4 CEACAM6 AMN NUSAP1 SPCS2 IGF1 MUCL3 SPRR3 PROK1 ZNF26 CYCS RAB1A GALC CD33 PTGIS AP3M2
THEM4 DAZAP2 TET2 TREM1 ACKR3 FLJ45513 GUF1 AGO4 CLCC1 MATR3 GLCE SGTB ADH6 TMBIM6 TMCC3 TLE1 ZNF146 ANKRD40 NRXN3 BIVM PCDHGA7 AQP8 MDH2 XPNPEP3 TUBA4A
RAPH1 THBS2 ZNF665 ZNF705A MSS51 ZNF560 ZNF660 COX20 GATA3 DSG1 STING1 TNFRSF11B BRCA2 SLC44A5 MDM4 HEY2 MTCH2 CFAP97 PHF19 SCP2 EMC1 SEC31A PDE5A TNIP3 AZIN1
MFAP1 SNRPD1 LEMD3 ZBTB35 SCUBE3 ZNF16 CLTA ZNF776 SERPINB13 CFHR3 YWHAG RNF103 KLHL4 ATP11B SLC11A2 SRGAP3 SLFN11 PGCKA1 KBTBD2 PRMT6 MS4A7 PRICKLE1 TLL2 SOHLH2 FAM174A
DELE1 OPHN1 CBX4 HRH2 PLEKHA1 VASH1 FAM169A KIAA0040 CD2AP NEXMIF UTRN CEP162 HCK RNF135 HLA-DRA TEX15 SBF2 YIF1B ABTB3 USP50 SERPINB7 SNX13 TMPO DCUN1D1 ABHD14B
TSPOAP1 FAM228A SNRPB2 UBQLN2 PPARGC1A COPS7A THAP12 ATE1 TSGA10 KLHL8 FAM180A STKLD1 RGL1 TOMM6 FAM204A APBB2 CCDC169-SOHLH2 KCNS2 DNAAF6 SLC6A2 NCK1 USP37 CHP1 OXGR1

Gene set: hsa-miR-4496
Link: http://www.targetscan.org/cgi-bin/targetscan/vert_70/targetscan.cgi?mirg=hsa-miR-4496
